# branching involved in lymph vessel morphogenesis

Organism: Gallus gallus
Source: Gene Ontology annotations
Aspect: biological process
Evidence codes: IEA electronic annotation

The process of the coordinated growth and sprouting of lymph vessels giving rise to the organized lymphatic system.

Genes annotated directly (1):
- TIE1 (tyrosine kinase with immunoglobulin like and EGF like domains 1): involved in, IEA

Identifier: GO:0060854
Parent terms: is a branching morphogenesis of an epithelial tube; part of lymphangiogenesis
